# Sutton Disease 2

Organism: Rattus norvegicus
Source: Rat Genome Database disease ontology annotations
Evidence codes: ISO sequence orthology

Genes annotated directly (4):
- Il12rb1 (interleukin 12 receptor subunit beta 1): ISO from ClinVar PMID:11368122
- Kmt2a (lysine methyltransferase 2A): ISO from ClinVar
- Mefv (MEFV innate immunity regulator, pyrin): ISO from ClinVar PMID:10090880
- Vps13b (vacuolar protein sorting 13 homolog B): ISO from ClinVar PMID:15141358

Identifier: DOID:9006875
Synonyms: Aphthous Stomatitis, Recurrent; Aphthous Ulcer, Recurrent; Major Aphthous Ulcer; Major Canker Sore; Recurrent Scarring Aphthae
Parent terms: is a aphthous stomatitis
